# int3V embryonic

Organism: Caenorhabditis elegans
Source: Alliance of Genome Resources curated wild-type expression

Intestinal cell of the third intestinal ring, ventral side.

Genes expressed here (7):
- cln-3.1 (Battenin): (Nematoda Life Stage, in situ reporter) PMID:16435200
- cpr-1 (Gut-specific cysteine proteinase): (Nematoda Life Stage, in situ reporter) PMID:9761670
- elt-2 (Transcription factor elt-2): (Nematoda Life Stage, in situ reporter) PMID:9659934; (Nematoda Life Stage, immunohistochemistry) PMID:9659934
- F53H8.3 (Major facilitator superfamily (MFS) profile domain-containing protein): (Nematoda Life Stage, in situ reporter) PMID:11997343
- nhr-79 (Nuclear hormone receptor family member nhr-79;Nuclear receptor domain-containing protein): (Nematoda Life Stage, in situ reporter) PMID:11997343
- rpl-5 (Large ribosomal subunit protein uL18): (Nematoda Life Stage, in situ reporter) PMID:11997343
- srh-2 (G protein-coupled receptor;Serpentine Receptor, class H): (Nematoda Life Stage, immunohistochemistry) PMID:7781887

Identifier: WBbt:0004359
Parent terms: is a intestinal cell
